Organism: Danio rerio
Source: FishEnrichr library Phenotype GeneRIF Predicted zscore
Set type: genes predicted for the term from their co-expression with genes already linked to it

Genes (77):
adcyap1b, apc, appa, appb, arnt2, atp6v1aa, bhlhe22, cacna1aa, cacna1ab, cacng2a, calb2b, camk2g1, camk2n1a, camk2n2b, ccdc136b, cdk5r1b, chd5, chn1, clstn1, cntn1b, cplx2a, crhb, diras1a, dkk3a, dmxl2,
dpysl3, en2a, eno2, epha4a, fabp7a, fez1, fus, gabrb2a, galr2b, gap43, gja1b, glra1, gphna, gsk3ba, kif1b, kif3a, kif5aa, lurap1, macf1a, map1b, mbpa, mlc1, mstna, mtbl, ndrg4,
npy, nsfa, ntrk3a, nxph1, olfm1a, oxt, ppp3ca, pvalb7, rac3b, robo2, s100b, s1pr1, scn8aa, sema3h, shox, slc17a7a, slc1a2b, slc4a4a, slc6a5, snap25a, sptan1, stmn4, synj1, thrb, vamp2,
vat1, zbtb4

Gene set: regulation of transmission of nerve impulse
